Absidia glauca: curated Gene Ontology annotations
Source: UniProt-GOA
Evidence codes: ISS sequence or structural similarity

ATP hydrolysis activity (molecular function, GO:0016887)
- ACT1 (Actin-1): enables, ISS
- ACT2 (Actin-2): enables, ISS
